# sodium chloride chemotaxis variant WBPhenotype:0001462

Organism: Caenorhabditis elegans
Source: WormEnrichr library Phenotypes WormBase 2018
Set type: genes associated with a phenotype

Genes (10):
avr-14, osm-5, hlh-17, tph-1, dop-1, ZK1290.18, 21ur-5298, eat-4, avr-15, dop-3
